Organism: Homo sapiens
Source: miEAA, miRTarBase mature

microRNAs (16):
hsa-miR-10a-5p, hsa-miR-10b-5p, hsa-miR-1246, hsa-miR-129-5p, hsa-miR-1290, hsa-miR-3167, hsa-miR-3938, hsa-miR-4742-3p, hsa-miR-504-5p, hsa-miR-550b-3p, hsa-miR-630, hsa-miR-6822-3p, hsa-miR-760, hsa-miR-7977, hsa-miR-8057, hsa-miR-876-5p

microRNA set: ZNF502
